Organism: Rattus norvegicus
Source: TISSUES (Jensen lab), knowledge channel; confidence from 1 to 5
Aspect: BrendaTissueOBO

Genes annotated directly: confidence 4, UniProtKB-RC (178):
Cytip, Trmt10a, Dnajb11, Lrrc8c, Prps1, Rnaseh1, Rab27a, Npm1, Trdmt1, F10, Lactb2, Steap4, Lyrm2, Smndc1, Cdca7l, Qtrt1, Lpar6, Actc1, Uhrf1, Fbl, Phf20l1-2, Snn, Spacdr, Osgepl1, Fbxw5,
Rae1, Ppme1, Oas1b, Srsf5, Gramd1a, Csk, Ada, C1h16orf54, Pes1, Srgn, Gstz1, Olfml3, Tgfb1i1, Mcmbp, Josd1, Mettl18, Septin1, Tmem177, Gimap6, Pum3, Polb, Tm2d2, Qtgal, Clec4f, Cdk1,
Txnl1, Gosr1, Sh2d1a, Cdkn2aip, Gpatch4, Gpbp1l1, Cd96, Calhm6, Cox8a, Nfyb, Hmox1, Sarnp, Phf20l1, Pagr1, Tipinl1, Gemin2, Mtrr, Ndufa10, Eif3b, Ikbip, Ggact, Mus81, Coq10b, Gnrh1, Snx5,
Pdap1, Tmem230, Tmem186, Aimp2, Carnmt1, Rgs1, Ing3, Them4, Med4, Rnpc3, Crppa, Chst7, Chmp5, Grpel1, Tgoln2, Gstm4, Pdcl3, Cenpt, Rpl27, Prorp, Usb1, Jakmip1, Manba, Kxd1, Bop1,
Gstm2, Macroh2a1, Azi2, Gpr4, Mzb1, Bcl2l1, Agfg1, Krt8, Tdrd9, Tsc22d4, Foxp1, Zfand2b, Acd, Hmgb2, Eepd1, Cdca7, Map2k1, Zfp830, Wdr70, Wdsub1, Aars1, Ercc3, Bora, Wfdc18, Ch25h,
Zkscan1, Ccdc134, Lck, Tdp1, Mmp12, Castor1, Plaur, Ctnnbl1, Ogfrl1, Ctsz, Hprt1, Klf10, Stoml2, Svbp, Gtf2h3, Grb2, Lag3, Fam89b, Psme2, Chtop, Dmac2, Ttc5, Limd2, Noc4l, Tmem156,
Gimap8, Pspc1, Ucp1, Serpinb1a, Ddah2, Myzap, Desi1, Hmgb2-2, Plbd2, Dbndd1, Eif3c, Mgat4a, Rbm48, Cep162, Skap1, Dnaaf2, Tpst1, Cd8a, Hras, Marchf2, Phax, Mterf2, Spc25, Kifbp, Cap1,
Syt6, Gpsm3, Tp53

Further genes annotated to more specific terms (1):
- Spn (sialophorin)

Term: thymus
A glandular structure of largely lymphoid tissue that functions especially in the development of the body's immune system, is present in the young of most vertebrates typically in the upper anterior chest or at the base of the neck, and tends to atrophy in the adult.
Identifier: BTO:0001374
Parent terms: is a lymphoid tissue; is a endocrine gland; part of thorax; part of immune system
Child terms with annotated genes: thymocyte (1)
